# Digestive System Disorders

Organism: Homo sapiens
Source: Enrichr library DisGeNET
Set type: genes associated with a disease
Resource: https://www.disgenet.org

Genes (10):
CASR, CFTR, MIR369, MUTYH, ALDH1A2, PPARG, CRTC1, BARX1, TP53, HOTAIR
